# CCL7

Organism: Homo sapiens
Source: Harmonizome dataset Guide to Pharmacology Protein Ligands of Receptors
Set type: ligand (protein)
Association: receptor-ligand (protein) associations by expert curation
Measurement: association by literature curation

chemokine (C-C motif) ligand 7. This gene encodes monocyte chemotactic protein 3, a secreted chemokine which attracts macrophages during inflammation and metastasis. It is a member of the C-C subfamily of chemokines which are characterized by having two adjacent cysteine residues. The protein is an in vivo substrate of matrix metalloproteinase 2, an enzyme which degrades components of the extracellular matrix. This gene is part of a cluster of C-C chemokine family members on chromosome 17q. [provided by RefSeq, Jul 2008] (NCBI Entrez Gene Database, 6354)

Genes (5):
CCR1, CCR2, CCR3, CCR5, CXCR3

Link: http://www.guidetopharmacology.org/GRAC/LigandDisplayForward?ligandId=6354
